Gene list: GOBP_TRYPTOPHAN_TRANSPORT
Species: Mus musculus
Database: MSigDB 2026.2.Mm, GO biological process
Description: tryptophan transport
Exact source: GO:0015827

Members (7):
- Slc7a5 (solute carrier family 7 (cationic amino acid transporter, y+ system), member 5)
- Slco3a1 (solute carrier organic anion transporter family, member 3a1)
- Slc36a4 (solute carrier family 36 (proton/amino acid symporter), member 4)
- Ace2 (angiotensin converting enzyme 2)
- Slc16a10 (solute carrier family 16 (monocarboxylic acid transporters), member 10)
- Slc3a2 (solute carrier family 3 (activators of dibasic and neutral amino acid transport), member 2)
- Slc7a8 (solute carrier family 7 (cationic amino acid transporter, y+ system), member 8)
